GO term: positive regulation of microglial cell activation
Species: Sus scrofa
Database: Gene Ontology annotations
Description: Any process that activates or increases the frequency, rate or extent of microglial cell activation.
Identifier: GO:1903980
Synonyms: up regulation of microglial cell activation; up-regulation of microglial cell activation; upregulation of microglial cell activation
Parent terms: is a positive regulation of macrophage activation; is a positive regulation of neuroinflammatory response; is a regulation of microglial cell activation
Regulates: positively regulates microglial cell activation
Aspect: biological process
Evidence codes: IBA biological aspect of ancestor; IEA electronic annotation

Genes annotated directly (4):
- STAP1 (signal transducing adaptor family member 1): involved in, IEA
- TAFA3 (TAFA chemokine like family member 3): involved in, IBA
- TREM2 (triggering receptor expressed on myeloid cells 2): involved in, IBA; IEA
- TTBK1 (tau tubulin kinase 1): involved in, IEA
